glucose import in response to insulin stimulus
Danio rerio, Gene Ontology annotations

The directed movement of the hexose monosaccharide glucose into a cell as a result of an insulin stimulus.

Identifier: GO:0044381
Synonyms: cellular glucose import in response to insulin stimulus
Parent terms: is a D-glucose import across plasma membrane; part of cellular response to insulin stimulus
Aspect: biological process
Evidence codes: IMP mutant phenotype

Genes annotated directly (1):
- slc2a12 (solute carrier family 2 member 12): acts upstream of or within, IMP PMID:25326603
